Organism: Homo sapiens
Source: Probes & Drugs

Targets (5):
- CLOQ: substrate; covalent
- MIF (macrophage migration inhibitory factor): inhibitor
- F2 (coagulation factor II, thrombin): inhibitor
- SLC22A20P (solute carrier family 22 member 20, pseudogene): cellular pActivity 4.18
- SLC22A6 (solute carrier family 22 member 6): cellular pActivity 4.14

Compound: PD005526
